Organism: Homo sapiens
Source: Harmonizome dataset GeneSigDB Published Gene Signatures
Set type: PubMedID
Association: gene-PubMedID associations by PubMedID of publication reporting gene signature
Measurement: association by data aggregation

Genes (51):
ACKR3, ADD3, AKR7A2, ANXA8, ATP6V1B2, AVPR1A, CCL2, CCL20, CDO1, CP, CRYAB, CTH, CXCL1, CXCL16, EMILIN1, ENPP1, FGF7, FMO1, FOSL1, FXYD5, GADD45A, GDA, GSTA1, HMOX1, KITLG,
LBP, LGALS3, LNX1, MCFD2, MGST1, MGST2, MT2A, ODC1, OLR1, PLAT, PRRX2, PVR, RBP1, RGS2, SERPINA3, SLC29A1, SLC6A4, SOD2, TIMP1, TUBA4A, UGDH, UPP1, VCAN, XDH, XTBD1,
YPEL3

Gene set: 15774477-Table1
Study: PMID:15774477
Link: http://genesigdb.org/genesigdb/signaturedetail.jsp?signatureId=15774477-Table1
